Compound: AMINOQUINURIDE
Species: Homo sapiens
Database: Probes & Drugs

Targets (10):
- GNB1 (G protein subunit beta 1): biochemical pActivity 4.96
- LEF: inhibitor; biochemical pActivity 5.9
- BLM (BLM RecQ like helicase): biochemical pActivity 4.85
- MMP1 (matrix metallopeptidase 1): biochemical pActivity 4.51
- BOTA: biochemical pActivity 5.14
- KMT2A (lysine methyltransferase 2A): biochemical pActivity 4.8
- FFP: biochemical pActivity 5.1
- MEN1 (menin 1): biochemical pActivity 4.8
- GNG2 (G protein subunit gamma 2): biochemical pActivity 4.96
- MMP9 (matrix metallopeptidase 9): biochemical pActivity 4.0
